# renal system development

Organism: Homo sapiens
Source: Harmonizome dataset GO Biological Process Annotations 2015
Set type: biological process

The process whose specific outcome is the progression of the renal system over time, from its formation to the mature structure. The renal system maintains fluid balance and contributes to electrolyte balance, acid/base balance, and disposal of nitrogenous waste products. In humans, the renal system comprises a pair of kidneys, a pair of ureters, urinary bladder, urethra, sphincter muscle and associated blood vessels. (Gene Ontology, GO_0072001)

Genes (12):
- ITGB4 (integrin subunit beta 4)
- SEC63 (SEC63 protein translocation regulator)
- SMO (smoothened, frizzled class receptor)
- SOX17 (SRY-box transcription factor 17)
- EMX2 (empty spiracles homeobox 2)
- MECOM (MDS1 and EVI1 complex locus)
- PTCH1 (patched 1)
- BMP4 (bone morphogenetic protein 4)
- SHH (sonic hedgehog signaling molecule)
- FOXF1 (forkhead box F1)
- ITGA6 (integrin subunit alpha 6)
- IFT140 (intraflagellar transport 140)

Link: http://amigo.geneontology.org/amigo/term/GO:0072001
